# aromatic-amino-acid:2-oxoglutarate transaminase activity

Organism: Saccharomyces cerevisiae S288C
Source: Gene Ontology annotations
Aspect: molecular function
Evidence codes: EXP inferred from experiment; IEA electronic annotation; IMP mutant phenotype; RCA reviewed computational analysis

Catalysis of the reaction: an L-alpha aromatic amino acid + 2-oxoglutarate = an aromatic oxo acid + L-glutamate.

Genes annotated directly (3):
- HIS5 (histidinol-phosphate transaminase): enables, RCA (part of L-phenylalanine catabolic process; occurs in cytosol; has input 2-oxoglutarate(2-); has input L-phenylalanine zwitterion; has output keto-phenylpyruvate)
- ARO9 (aromatic-amino-acid:2-oxoglutarate transaminase): enables, EXP PMID:6763508; IMP PMID:9491082; IEA; RCA (part of chorismate metabolic process; occurs in cytosol; has input keto-phenylpyruvate; has input L-alanine zwitterion; has output pyruvate); 6 more
- ARO8 (bifunctional 2-aminoadipate transaminase/aromatic-amino-acid:2-oxoglutarate transaminase): enables, IMP PMID:9491082; IEA; RCA (part of chorismate metabolic process; occurs in cytosol; has input 2-oxoglutarate(2-); has input L-tyrosine zwitterion; has output L-glutamate(1-)); RCA (part of aromatic amino acid biosynthetic process; occurs in cytosol; has input keto-phenylpyruvate; has input L-glutamate(1-); has output 2-oxoglutarate(2-)); 4 more

Identifier: GO:0008793
Synonyms: aromatic amino acid aminotransferase activity; aromatic amino acid transferase activity; aromatic aminotransferase activity; aromatic-amino-acid:2-oxoglutarate aminotransferase activity
Parent terms: is a amino acid transaminase activity
Child terms with annotated genes: L-tryptophan:2-oxoglutarate transaminase activity (1)
